BHLHA15 (basic helix-loop-helix family member a15)
Homo sapiens, TFLink, small-scale evidence

Targets (2):
- RAB26 (RAB26, member RAS oncogene family): inferred by curator [IntAct_via_DoRothEA]; PMID 24234451, 20038531
- RAB3D (RAB3D, member RAS oncogene family): inferred by curator [IntAct_via_DoRothEA]; PMID 24234451, 20038531
